# B-lymphoblastic leukemia/lymphoma with t(7;9)(q11.2;p13.2)

Organism: Homo sapiens
Source: Orphanet rare diseases and associated genes

Associated genes (2):
- AUTS2 (activator of transcription and developmental regulator AUTS2): part of a fusion gene, PMID:22578776
- PAX5 (paired box 5): part of a fusion gene, PMID:21962897 PMID:22578776 PMID:17179230

Identifier: ORPHA:641372
Parent terms: is a B-lymphoblastic leukemia/lymphoma with recurrent genetic abnormality
